Organism: Bos taurus
Source: Gene Ontology annotations
Aspect: cellular component
Evidence codes: IBA biological aspect of ancestor; IEA electronic annotation

Genes annotated directly (2):
- CCNA2: part of, IBA; IEA
- CCNA1: part of, IBA

GO term: cyclin A2-CDK2 complex
A protein complex consisting of cyclin A2 and cyclin-dependent kinase 2 (CDK2). Cyclins are characterized by periodicity in protein abundance throughout the cell cycle. Cyclin-dependent kinases represent a family of serine/threonine protein kinases that become active upon binding to a cyclin regulatory partner.
Identifier: GO:0097124
Parent terms: is a cyclin-dependent protein kinase holoenzyme complex
